Organism: Homo sapiens
Source: Harmonizome dataset CM4AI U2OS Cell Map Protein Localization Assemblies
Set type: biological term
Association: protein-biological term associations from integrated AP-MS interactions and IF imaging
Measurement: association by data aggregation

Genes (28):
ANK3, ARHGEF40, CCDC106, DAPK3, DTX3L, FOXJ2, GLI2, GPS2, GTF2IRD1, HDAC3, JADE1, KANSL1L, KAT2B, MLH3, MRTFA, NCOR1, NCOR2, NRIP1, PCIF1, PKN1, PRR12, QSER1, SLF2, STK38, TBL1X,
TBL1XR1, TRIM24, USP3

Set: NCOR-associated transcriptional regulation (NATR)
